Organism: Homo sapiens
Source: Harmonizome dataset GO Biological Process Annotations 2025
Set type: biological process
Association: gene-biological process associations from curated gene annotations
Measurement: association by literature curation

Genes (28):
AREG, BAZ1B, BRF2, CHD8, DDX56, DEK, DHX36, ELL, ERCC6, ICE1, ICE2, MAF1, MTOR, MYBBP1A, MYO1E, NAB2, POLR3C, POLR3F, POLR3G, PRDX5, RPTOR, SF3B1, SMARCA5, TENM1, ZC3H8,
ZNF143, ZNF345, ZNF76

Gene set: regulation of transcription by RNA polymerase III
Link: http://amigo.geneontology.org/amigo/term/GO:0006359
